# methyl-CpG binding (GO:0008327)

Organism: Rattus norvegicus
Source: miEAA, GO Annotations indirect mature

microRNAs (2):
rno-miR-132-3p rno-miR-18a-5p
